Organism: Rattus norvegicus
Source: Alliance of Genome Resources disease annotations
Evidence codes: IEA electronic annotation

Associated genes (1):
- Tll1 (tolloid-like 1): implicated via orthology, IEA based on TLL1 (Hsa)

Disease: atrial heart septal defect 6
An atrial heart septal defect type 6 that has material basis in heterozygous mutation in the TLL1 gene on chromosome 4q32.
Identifier: DOID:0110111
Synonyms: ASD6; atrial septal defect 6
Parent terms: is a autosomal dominant disease; is a atrial heart septal defect
